# intellectual developmental disorder, X-linked 104

Organism: Homo sapiens
Source: GenCC gene-disease validity submissions

Genes (1):
- FRMPD4 (FERM and PDZ domain containing 4): strong (x-linked, Ambry Genetics); moderate (x-linked, Illumina) PMID:19118189 PMID:25644381; strong (x-linked, Labcorp Genetics (formerly Invitae)) PMID:16098137 PMID:19118189; strong (x-linked, G2P) PMID:25644381; 1 more

Identifier: MONDO:0010509
